Organism: Homo sapiens
Source: Enrichr library Virus-Host PPI P-HIPSTer 2020
Set type: human proteins that interact, or are predicted to interact, with a virus or viral protein
Resource: http://phipster.org/

Genes (30):
- APP (amyloid beta precursor protein)
- ATM (ATM serine/threonine kinase)
- BAG3 (BAG cochaperone 3)
- BRCA1 (BRCA1 DNA repair associated)
- CD8A (CD8 subunit alpha)
- CDK2 (cyclin dependent kinase 2)
- CSNK2A1 (casein kinase 2 alpha 1)
- EP300 (EP300 lysine acetyltransferase)
- EZR (ezrin)
- FN1 (fibronectin 1)
- GRB2 (growth factor receptor bound protein 2)
- GSK3B (glycogen synthase kinase 3 beta)
- ICAM1 (intercellular adhesion molecule 1)
- NPM1 (nucleophosmin 1)
- PFAS (phosphoribosylformylglycinamidine synthase)
- SFN (stratifin)
- SRC (SRC proto-oncogene, non-receptor tyrosine kinase)
- SRPK2 (SRSF protein kinase 2)
- STAT1 (signal transducer and activator of transcription 1)
- STAT3 (signal transducer and activator of transcription 3)
- SUMO2 (small ubiquitin like modifier 2)
- TRIB3 (tribbles pseudokinase 3)
- VARS1 (valyl-tRNA synthetase 1)
- VCAM1 (vascular cell adhesion molecule 1)
- YWHAB (tyrosine 3-monooxygenase/tryptophan 5-monooxygenase activation protein beta)
- YWHAE (tyrosine 3-monooxygenase/tryptophan 5-monooxygenase activation protein epsilon)
- YWHAG (tyrosine 3-monooxygenase/tryptophan 5-monooxygenase activation protein gamma)
- YWHAH (tyrosine 3-monooxygenase/tryptophan 5-monooxygenase activation protein eta)
- YWHAQ (tyrosine 3-monooxygenase/tryptophan 5-monooxygenase activation protein theta)
- YWHAZ (tyrosine 3-monooxygenase/tryptophan 5-monooxygenase activation protein zeta)

Gene set: Human rhinovirus A13 1D
